SWT1 (Homo sapiens): relations recorded in curated interaction databases

SWT1 interacts with AURKA (BioGRID) [PMID 28218735]; DDX39A (BioGRID) [PMID 32393512]; EGFR (BioGRID) [PMID 28065597].